Organism: Homo sapiens
Source: ChEA3 tissue library, lymphatic
Content: genes co-expressed with the factor in samples of this tissue

Co-expressed genes (300):
FATE1, PSMB11, DMRT2, DEFA6, NKAIN4, PAX1, SLC46A2, KRT31, IL17REL, COL17A1, FOXN1, HES3, TBATA, KRT32, CCL25, IRS4, EPX, ZBED2, RAB42, NAT14, S100A14, NXPH2, PNMA8A, ST8SIA2, FAM163A,
OLFM3, CYP26B1, CCR9, GJB6, SSTR3, KRT5, SMPD3, ADA, AC104389.2, LIN28B, DEFA8P, STOX1, AGTR2, NTF4, CALN1, HS3ST6, EMILIN3, CD1B, CD8B, JPH1, PTCRA, DCC, CSH1, PAFAH2, RAG2,
DLEU7, GRAP2, KRT19P1, CIB2, PLEK2, SLC17A8, CFC1, RAG1, GABRA1, FOXO6, SLC27A6, HTR5A, ADORA2A, CD1E, CAPSL, CLEC2L, DSG3, PRKCG, IL36A, ABCD3, DSC3, TP63, GPR31, MAPK4, OR10R1P,
PRG2, SLC35F3, TRBV4-3, CBX2, PRSS16, CYMP, PDYN, UHRF1, C11orf16, STMN1, PRL, C22orf31, CST4, TRBV12-4, EPHA1, CD1A, EPHB6, OR10AC1, CRIPTO, CNTNAP2, LZTFL1, TERT, NUCB2, ALPK2, FRMD1,
FOXD4L3, SERPINB12, RGS10, ELOVL4, SLIT1, MTA3, TRBV5-1, PSIP1, GAL3ST4, TRBV4-1, PKP1, NEUROG1, PPP2R3B, DDR1, CCL19, TRBV12-5, TRBV9, SH2D1A, RP11-872D17.8, COL27A1, LETM1, CD1C, CD3G, PABPC4L, CHRM2,
CTD-2105E13.6, CAPN11, RP1-37N7.5, IGHV3-57, LMNB1, SAMD1, BIRC2, KCNIP3, TSC22D1, ANHX, NPFFR2, TRBV12-3, ITM2A, NPPC, ZNF750, HDAC7, CDH3, PTP4A2, AXIN2, PITHD1, NEURL3, LY6H, PRG3, PLTP, OR7E122P,
KRT15, CAPN6, RPS18P9, TRBC2, AIRE, KREMEN2, GAS2L1P1, RHPN1, MAL, AQP3, CLC, LSM3P3, SLC7A3, CD3D, CRYGN, TP53AIP1, TOP2A, PNMA8B, CCK, ENTHD1, EVPLL, CD4, GABRA5, DRD1, KRT33B,
TMEM72, RNASEH2B, GRSF1, EPHX2, MYOD1, NNAT, CCDC8, FBXL12, PTK7, GSE1, SH3TC1, PITPNM2, LRRC10B, GLI2, CLEC1A, H3C6, CTB-147C22.3, TMPO, PLCL1, FOXG1, IGF2BP1, PTGDR2, LACRT, RAD21, TRAV2,
KRT17P1, MT4, MCM7, RMND5A, MYB, COL26A1, SOX4, SIT1, IKZF2, SOWAHA, PRPS2, TRBV20-1, TRAV18, TRDJ3, HMGB1, TCF7, XCR1, RPL3P7, TRIM43, HSPA8P20, PPP1R1C, LIG4, SMIM24, LBR, TRBV10-3,
THEMIS, NPTX1, UBA2, HAND1, SMC4, TCF12, GPR87, STMN3, IGDCC4, PXYLP1, E2F2, SSBP3, ASCL4, CYP3A4, BHLHE23, LY75, TUBB, HMGN2, CTCF, ARHGAP42, PTPRD, CPA5, AC011155.1, ADGRG2, TRBV6-2,
KCNA1, LAIR1, CD3E, PEX5, TRBV4-2, DLGAP5, KDM1A, ZNF496, RP11-766F14.2, GUCY2F, UGT3A2, NSD2, TRBV8-2, WNK2, COL11A2, TRAV34, MPO, TRBV30, NRK, LRRC14B, SIX2, SRSF1, RBBP8, LCK, CTB-60B18.23,
CTSV, TRBV6-5, BUB1B, NCAPD2, TFDP2, SEPHS1, GNA15, DSG1, CD8B2, CSN1S1, EVI2A, MUC15, GPC2, IDH3A, MAP1A, WFDC5, DEFA5, H4C6, ARHGAP19, LRRC17, PCNA, STAG2, XRCC5, TRBV7-2, BCL11B

Transcription factor: ASCL1 (achaete-scute family bHLH transcription factor 1)
